Phosphatidylcholine Biosynthesis
Homo sapiens, SMPDB, Enrichment Map gene sets

Identifier: SMP0014212

Genes (6):
- CEPT1 (choline/ethanolamine phosphotransferase 1)
- CHKA (choline kinase alpha)
- PCYT1A (phosphate cytidylyltransferase 1A, choline)
- PCYT2 (phosphate cytidylyltransferase 2, ethanolamine)
- PEMT (phosphatidylethanolamine N-methyltransferase)
- PISD (phosphatidylserine decarboxylase)
